Organism: Mus musculus
Source: miEAA, miRPathDB GO Biological process mature

microRNAs (3):
- mmu-miR-378b
- mmu-miR-503-5p
- mmu-miR-878-3p

microRNA set: endomembrane system organization
